Organism: Pseudomonas aeruginosa PAO1
Source: Gene Ontology annotations
Aspect: molecular function
Evidence codes: IBA biological aspect of ancestor; IEA electronic annotation

Genes annotated directly (1):
- thiD: enables, IEA; IBA

GO term: phosphomethylpyrimidine kinase activity
Catalysis of the reaction: ATP + 4-amino-2-methyl-5-phosphomethylpyrimidine = ADP + 4-amino-2-methyl-5-diphosphomethylpyrimidine.
Identifier: GO:0008972
Parent terms: is a kinase activity; is a phosphotransferase activity, phosphate group as acceptor
